cerebellum gray matter
Mus musculus, Alliance of Genome Resources curated wild-type expression

Identifier: EMAPA:36777
Parent terms: is a brain gray matter; part of cerebellum
Child terms with annotated genes: cerebellar cortex (876); deep cerebellar nucleus (158)
Aspect: anatomical structure
Further genes annotated only to more specific terms: 914

Genes expressed here (8):
- Atf5 (activating transcription factor 5): (TS22, immunohistochemistry) PMID:22095825
- Barhl1 (BarH like homeobox 1): (TS22, RNA in situ) PMID:15044550
- Ebf1 (early B cell factor 1): (TS22, RNA in situ) PMID:9389446
- Ebf2 (early B cell factor 2): (TS22, RNA in situ) PMID:9389446
- Ebf3 (early B cell factor 3): (TS22, RNA in situ) PMID:9389446
- Mki67 (antigen identified by monoclonal antibody Ki 67): (TS22, immunohistochemistry) PMID:22095825
- Snca (synuclein, alpha): (TS22, immunohistochemistry) PMID:19885730
- Ube2e1 (ubiquitin-conjugating enzyme E2E 1): (TS22, RNA in situ) PMID:22783725
